# protein domain specific binding

Organism: Macaca mulatta
Source: Gene Ontology annotations
Aspect: molecular function
Evidence codes: IEA electronic annotation; ISS sequence or structural similarity

Binding to a specific domain of a protein.

Genes annotated directly (2):
- ANGEL1 (angel homolog 1): enables, IEA; ISS
- NR0B1 (nuclear receptor subfamily 0 group B member 1): enables, IEA; ISS

Genes annotated directly: enables, IEA (155):
STAMBP, ETS2, HSPA5, PICK1, EPB41L5, IKZF4, YWHAZ, RDX, RAPGEF3, SHC4, KPNB1, CNTROB, ATN1, NR0B2, TFDP2, SRC, PRKAR2A, FAF1, PRKACA, WNT1, CITED2, ID3, FOXH1, CCNA2, TJP2,
KCNAB1, EHD2, AIDA, ITPR1, RCC2, FOXA2, NCK1, VAPA, ACSL3, MBD2, WNT3A, DVL2, EZR, IKZF5, CASP2, HGS, MYH9, WNT3, DICER1, MAP3K5, IST1, STX18, RARA, CAPG, NLRP1,
AXIN1, IKBKG, HMGB2, IRF3, WARS1, TADA3, RAB27B, ACTN2, HNRNPK, MYO1D, SRP68, NFE2L1, WNT5A, MITD1, CNOT1, ARFIP1, ESRRA, TRIM65, STMN3, OCLN, HNRNPM, IKZF1, KHDRBS3, SRSF7, E2F4,
POU2F2, TRPS1, YWHAB, NEDD4, ICA1, RABEP1, SCN5A, SKI, INSR, PALS1, FOXA1, YWHAG, PPP3R1, ARF1, IL1B, AP4M1, PLXND1, LIN7B, CEP68, CNTLN, SP100, ARFIP2, HNRNPA1, M6PR, CPAP,
XPA, KHDRBS1, ICA1L, OSBP, ZMYND8, NCOA2, DIXDC1, L1CAM, PKD1, TOP1, DDX6, ARL1, EFS, HOXB1, THRA, ZFYVE9, DYNLL1, CTBP1, IQGAP1, MRPL17, CHMP2B, NFE2L2, ABL1, AJAP1, TRA2B,
GPSM2, HIF1A, ZNF521, LIN7C, VIM, ETV6, AP2A2, LAMP2, GRB2, MPP7, VCP, PRKDC, BASP1, VRK2, PRKAR1A, RAP2B, CHMP2A, MRPS31, SRSF9, SIRT1, MYO7A, TFDP1, INSC, MDM2, RAB6A,
NUMA1, RNF41, FOXA3, CRB3, PLAUR

Further genes annotated to more specific terms (288):
DAB2IP ZXDC TP63 SH3PXD2B DNM2 USP47 CAPN7 CYBA CUL3 OLIG2 LANCL1 ALX4 UTF1 LCK EVL RUFY1 RUFY2 RAPGEF2 HOXC4 STRN DNAJA1 PTPN12 ABTB3 EPHA4 MAVS
DENND1A KIF21A CNTNAP4 ABI1 DAZAP2 NKD1 FYN APP SRSF5 MED1 SH2B2 RBM39 ZNF653 LLGL2 SESN2 TEAD2 PPARGC1B ATXN1L LRRFIP2 ATXN1 RB1 NUCLEOLIN SCNN1G PYCARD GAPDH
PLSCR1 ARHGAP29 DDB1 SDC2 SMAD2 ARHGAP5 SLC22A4 POLR2J PLEKHA1 RIPK2 SLC22A12 KHDRBS2 LBR TCF7L2 F11R CHAF1A BCL2L1 HIP1R MUSK NSF CBL NLK SYK SMTNL1 WBP1
NIPBL SH3BP5 NFE2 CIT USHBP1 NCF1 FZD4 DLX5 PRKN TBC1D10A ADGRB1 PLEKHA2 HIF1AN NCOA3 CCDC88A KIT FZD3 SH3BP5L ENAH GATA3 ENTREP3 EHMT2 GNG5 CASP10 SHISA9
SYNGR3 TP53 CXADR CADM1 TERF1 RAD9A REPS1 NOL3 PSEN1 CARD14 CTR9 CRADD NRL CD2AP SON DPYSL3 POU2AF2 CRX ACOX1 ATF4 SCNN1B ATF2 TMEM88 DDIT3 DOCK4
MYB CD3E AIP GPR37 FKBP8 POU2AF1 KEAP1 CARD11 PAWR LNX2 PAX6 WAS SKAP1 CFTR SQSTM1 KIF14 PRRG4 LSM4 HSP90AA1 SHISA6 CNOT12 POU2AF3 SGIP1 CARD18 TLN1
CRIM1 SLAMF1 DRD4 LIN7A BCL10 LDB2 EPB41L2 HSP90AB1 PROX1 MEOX1 STRN4 JAK2 GATA2 RXRA WASF2 SYP SRP72 ROBO1 GRID2 PPIL1 AKAP5 MAP1S SNTG2 MYD88 CDC5L
CDC42 HOXA3 NOD2 ATRX SCNN1A INPPL1 ADRB1 KIF20B WBP11 SSTR2 COMMD3 PKD2 AFAP1L2 PMEPA1 SLC22A5 HEYL LDB1 DDX5 CCDC88C DLG1 HES1 XRCC4 RELA FZD8 THAP7
CASP4 TRIM28 PRRX1 PTPN22 CTNNB1 OSTF1 HSPA8 CBLC NHERF1 HDAC1 TRAF3IP3 NKX3-1 NOD1 MCL1 LAX1 MAP2K2 CASP8 LPAR2 HMGA2 CLDN16 FZD2 INPP5A ELMO1 TRAF4 CLTC
RACK1 ACVR2A BCL2 FZD7 AR CDC25C CARD9 ADAM17 SPON1 STYX STRN3 ARHGEF16 RRM1 DAG1 LEF1 SRR FMN1 BAX PAG1 GATA1 MYPN MICAL1 GPX1 CCT6A RNF2
LNX1 UVRAG SRRM2 DLC1 KCNJ4 PTPN6 RPS6KA1 PINK1 NOXA1 TRPV4 NXPE3 EXOC4 ADAM9 PDZK1 RHOQ WIPF1 EPN3 NUP62 CLCN3 TRADD BLNK CRK CLEC3B ARHGAP31 AATF
KCNA1 LAT2 HCLS1 ADAM15 RIPK1 NDFIP2 ZBTB21 STK11 FADD TRIM16 MOSPD2 WT1 VASP

Identifier: GO:0019904
Synonyms: protein domain-specific binding
Parent terms: is a protein binding
Child terms with annotated genes: SH3 domain binding (50); PDZ domain binding (58); LIM domain binding (5); LRR domain binding (12); TPR domain binding (2); POZ domain binding (4); NACHT domain binding (1); Pyrin domain binding (1); GBD domain binding (2); FFAT motif binding (2); MH2 domain binding (2); MH1 domain binding (1); Krueppel-associated box domain binding (2); death effector domain binding (4); GAF domain binding (1); kringle domain binding (1); SH2 domain binding (33); PH domain binding (6); HLH domain binding (3); zf-TRAF domain binding (1); AF-2 domain binding (2); AF-1 domain binding (1); DNA binding domain binding (2); LBD domain binding (5); WW domain binding (17); CARD domain binding (10); RS domain binding (3); BH domain binding (5); CH domain binding (1); PTB domain binding (3); C3HC4-type RING finger domain binding (3); armadillo repeat domain binding (6); titin Z domain binding (1); chromo shadow domain binding (6); death domain binding (9); C2H2 zinc finger domain binding (10); POU domain binding (5); FHA domain binding (1); TIR domain binding (1); ankyrin repeat binding (5); RING-like zinc finger domain binding (2); HMG box domain binding (10); WD40-repeat domain binding (6); MIT domain binding (2); L27 domain binding (3); DH domain binding (1); MADS box domain binding (1); disordered domain specific binding (20); EH domain binding (1); F-box domain binding (2)
